T cells, Thymocyte
Mus musculus, singleCellBase

Subtypes: Regulatory T cells (Treg)
Papers: Thymic regulatory T cells arise via two distinct developmental programs
Tissue: Thymocyte

Markers, PMID 30643267 (1):
Foxp3
